MP_EMBRYONIC_LETHALITY_BEFORE_IMPLANTATION_INCOMPLETE_PENETRANCE
Mus musculus, MSigDB 2026.2.Mm, Mammalian Phenotype Ontology

the appearance of lower than Mendelian ratios of organisms of a given genotype due to death of some, but not all of the organisms between fertilization and implantation (Mus: E0 to less than E4.5)

Exact source: MP:0011104

Members (30):
Alppl2, Cdc20, Chaf1a, Ddah1, Dhx8, Eif4e, Glul, Gnl3, Hmces, Impdh2, Ints15, Kif11, Kif22, Kpna7, Lifr, Lrp6, Matr3, Mcl1, Mcm10, Pax6, Pik3cb, Pikfyve, Polr2m, S100a8, Smarce1,
Tada3, Thoc2, Tpt1, Uba3, Wee1
